Organism: Danio rerio
Source: Alliance of Genome Resources curated wild-type expression
Aspect: zebrafish anatomy

Genes expressed here (385):
- acsl1b: (Segmentation:14-19 somites, RNA in situ)
- adgrg6: (Segmentation:14-19 somites, RNA in situ)
- agbl2: (Segmentation:10-13 somites, RNA in situ) PMID:24743595
- agbl5: (Segmentation:14-19 somites, RNA in situ)
- agr2: (Segmentation:14-19 somites, RNA in situ)
- ahcyl1: (Segmentation:14-19 somites, RNA in situ)
- ahcyl2b: (Segmentation:14-19 somites, RNA in situ)
- ak7b: (Segmentation:10-13 somites, RNA in situ); (Segmentation:1-4 somites, RNA in situ); 2 more
- ak8 (adenylate kinase 8): (Segmentation:5-9 somites, RNA in situ); (Segmentation:10-13 somites, RNA in situ); 2 more
- alcama: (Segmentation:14-19 somites, RNA in situ) PMID:16750657; (Segmentation:20-25 somites, RNA in situ) PMID:16750657
- alcamb: (Segmentation:14-19 somites, RNA in situ) PMID:16750657; (Segmentation:20-25 somites, RNA in situ) PMID:16750657
- aldh3b1: (Segmentation:14-19 somites, RNA in situ)
- ankrd45: (Segmentation:10-13 somites, RNA in situ) PMID:31208154
- anos1a (anosmin 1a): (Segmentation:14-19 somites, RNA in situ)
- anxa11b: (Segmentation:14-19 somites, RNA in situ)
- arl3a: (Segmentation:14-19 somites, RNA in situ)
- arrdc1a: (Segmentation:14-19 somites, RNA in situ)
- atoh1a: (Segmentation:5-9 somites, RNA in situ) PMID:25568117; (Segmentation:5-9 somites, RNA in situ) PMID:25299450; 3 more
- atoh1b: (Segmentation:1-4 somites, RNA in situ) PMID:32814237; (Segmentation:1-4 somites, RNA in situ) PMID:17166920; 9 more
- atp1a1a.1: (Segmentation:14-19 somites, RNA in situ); (Segmentation:14-19 somites, RNA in situ) PMID:16628609
- atp1a1a.2: (Segmentation:14-19 somites, RNA in situ)
- atp1a1a.4: (Segmentation:14-19 somites, RNA in situ)
- atp1a1a.5: (Segmentation:14-19 somites, RNA in situ)
- atp1b1a: (Segmentation:14-19 somites, RNA in situ)
- atp2b1a: (Segmentation:14-19 somites, RNA in situ)
- b3gnt7: (Segmentation:14-19 somites, RNA in situ)
- bbs7: (Segmentation:10-13 somites, RNA in situ)
- bdnf: (Segmentation:5-9 somites, RNA in situ) PMID:11600319
- bmp2b (bone morphogenetic protein 2b): (Segmentation:14-19 somites, RNA in situ)
- bmper: (Segmentation:14-19 somites, RNA in situ) PMID:19007769
- bmpr1ba: (Segmentation:14-19 somites, RNA in situ)
- brd2a: (Segmentation:14-19 somites, RNA in situ) PMID:18402692
- brd2b: (Segmentation:14-19 somites, RNA in situ) PMID:18402692
- bricd5: (Segmentation:14-19 somites, RNA in situ)
- btbd6a: (Segmentation:14-19 somites, RNA in situ) PMID:20080956
- btbd6b: (Segmentation:14-19 somites, RNA in situ)
- cahz: (Segmentation:14-19 somites, RNA in situ)
- calm1a: (Segmentation:14-19 somites, RNA in situ)
- calm1b: (Segmentation:14-19 somites, RNA in situ)
- calm2a: (Segmentation:14-19 somites, RNA in situ)
- calm2b (calmodulin 2b, (phosphorylase kinase, delta)): (Segmentation:14-19 somites, RNA in situ)
- calr: (Segmentation:14-19 somites, RNA in situ)
- calr3b: (Segmentation:14-19 somites, RNA in situ)
- capsla: (Segmentation:14-19 somites, RNA in situ)
- capslb: (Segmentation:14-19 somites, RNA in situ)
- ccdc24: (Segmentation:10-13 somites, RNA in situ); (Segmentation:5-9 somites, RNA in situ); 2 more
- ccdc40: (Segmentation:5-9 somites, RNA in situ) PMID:21131974; (Segmentation:14-19 somites, RNA in situ)
- ccnd1: (Segmentation:14-19 somites, RNA in situ)
- cd9b: (Segmentation:14-19 somites, RNA in situ)
- cdc14aa: (Segmentation:14-19 somites, RNA in situ)
- cdkn1bb: (Segmentation:14-19 somites, RNA in situ)
- cdon: (Segmentation:14-19 somites, RNA in situ)
- cdr2l: (Segmentation:14-19 somites, RNA in situ); (Segmentation:5-9 somites, RNA in situ); 2 more
- celsr1a: (Segmentation:26+ somites, RNA in situ) PMID:35213071
- cers3b: (Segmentation:14-19 somites, RNA in situ) PMID:23203913
- cetn4: (Segmentation:14-19 somites, RNA in situ)
- cfap161: (Segmentation:14-19 somites, RNA in situ)
- cfap298 (cilia and flagella associated protein 298): (Segmentation:5-9 somites, RNA in situ) PMID:26904945; (Segmentation:14-19 somites, RNA in situ)
- cfap52: (Segmentation:10-13 somites, RNA in situ) PMID:17394468
- cfap53: (Segmentation:10-13 somites, RNA in situ) PMID:26531781
- cgnb: (Segmentation:14-19 somites, RNA in situ)
- chga: (Segmentation:14-19 somites, RNA in situ) PMID:18586978
- chst1: (Segmentation:14-19 somites, RNA in situ)
- cib1: (Segmentation:14-19 somites, RNA in situ)
- cldn7b: (Segmentation:14-19 somites, RNA in situ)
- cldna: (Segmentation:10-13 somites, RNA in situ) PMID:17239227; (Segmentation:10-13 somites, RNA in situ) PMID:17522161; 1 more
- cldnb: (Segmentation:14-19 somites, RNA in situ)
- cldnf: (Segmentation:14-19 somites, RNA in situ)
- cobl: (Segmentation:10-13 somites, RNA in situ) PMID:21129373
- col11a1a: (Segmentation:14-19 somites, RNA in situ) PMID:20647059
- col11a1b: (Segmentation:14-19 somites, RNA in situ) PMID:20647059
- col14a1a: (Segmentation:14-19 somites, RNA in situ) PMID:23325806; (Segmentation:14-19 somites, RNA in situ)
- col15a1b: (Segmentation:14-19 somites, RNA in situ)
- col9a1b: (Segmentation:14-19 somites, RNA in situ)
- copb2: (Segmentation:14-19 somites, RNA in situ)
- crybg1b: (Segmentation:14-19 somites, RNA in situ)
- csrnp1b: (Segmentation:14-19 somites, RNA in situ) PMID:19544579
- cxcl14: (Segmentation:10-13 somites, RNA in situ); (Segmentation:5-9 somites, RNA in situ); 2 more
- cyb5d1: (Segmentation:1-4 somites, RNA in situ); (Segmentation:5-9 somites, RNA in situ); 2 more
- cyp2p10 (cytochrome P450, family 2, subfamily P, polypeptide 10): (Segmentation:1-4 somites, RNA in situ); (Segmentation:10-13 somites, RNA in situ); 1 more
- cyp3c1: (Segmentation:14-19 somites, RNA in situ)
- cyp4t8: (Segmentation:14-19 somites, RNA in situ)
- cyria: (Segmentation:14-19 somites, RNA in situ)
- dachd: (Segmentation:14-19 somites, RNA in situ)
- daw1: (Segmentation:14-19 somites, RNA in situ)
- degs1: (Segmentation:14-19 somites, RNA in situ)
- dla: (Segmentation:14-19 somites, RNA in situ) PMID:17137573
- dld: (Segmentation:10-13 somites, RNA in situ) PMID:9806913; (Segmentation:10-13 somites, RNA in situ) PMID:17166920; 1 more
- dlg3: (Segmentation:14-19 somites, RNA in situ)
- dlx3b: (Segmentation:14-19 somites, RNA in situ) PMID:9007247; (Segmentation:14-19 somites, RNA in situ); 20 more
- dlx4b: (Segmentation:5-9 somites, RNA in situ) PMID:12070088; (Segmentation:5-9 somites, RNA in situ); 3 more
- dmxl2: (Segmentation:10-13 somites, RNA in situ) PMID:24802872
- dnaaf1: (Segmentation:10-13 somites, RNA in situ) PMID:18385425; (Segmentation:10-13 somites, RNA in situ) PMID:18178183
- dnaaf19: (Segmentation:5-9 somites, RNA in situ) PMID:22581229
- dnaaf4: (Segmentation:14-19 somites, RNA in situ)
- dnaaf6: (Segmentation:5-9 somites, RNA in situ) PMID:29741156
- dnah9: (Segmentation:10-13 somites, RNA in situ); (Segmentation:14-19 somites, RNA in situ); 3 more
- dnai4: (Segmentation:14-19 somites, RNA in situ)
- dnaja: (Segmentation:14-19 somites, RNA in situ)
- dnajb11 (DnaJ heat shock protein family (Hsp40) member B11): (Segmentation:14-19 somites, RNA in situ)
- dnajb13: (Segmentation:14-19 somites, RNA in situ)
- dnase1l4.1: (Segmentation:14-19 somites, RNA in situ)
- drc1: (Segmentation:14-19 somites, RNA in situ)
- drc4: (Segmentation:10-13 somites, RNA in situ) PMID:19043402; (Segmentation:5-9 somites, RNA in situ) PMID:19043402; 1 more
- dsc2l: (Segmentation:14-19 somites, RNA in situ)
- dspa: (Segmentation:14-19 somites, RNA in situ)
- e2f5: (Segmentation:14-19 somites, RNA in situ); (Segmentation:10-13 somites, RNA in situ) PMID:32196499
- efhc2: (Segmentation:5-9 somites, RNA in situ) PMID:30349665
- eml2: (Segmentation:14-19 somites, RNA in situ)
- enc3: (Segmentation:14-19 somites, RNA in situ); (Segmentation:5-9 somites, RNA in situ) PMID:23201577
- entpd1: (Segmentation:14-19 somites, RNA in situ); (Segmentation:10-13 somites, RNA in situ); 2 more
- epcam (epithelial cell adhesion molecule): (Segmentation:14-19 somites, RNA in situ); (Segmentation:10-13 somites, RNA in situ) PMID:23484855
- epha4a: (Segmentation:14-19 somites, RNA in situ)
- epha7: (Segmentation:10-13 somites, RNA in situ) PMID:8806819
- erlec1: (Segmentation:14-19 somites, RNA in situ)
- esrp2: (Segmentation:20-25 somites, RNA in situ) PMID:29180615; (Segmentation:14-19 somites, RNA in situ) PMID:29180615
- etv5b: (Segmentation:14-19 somites, RNA in situ); (Segmentation:5-9 somites, RNA in situ) PMID:19007769
- eya1 (EYA transcriptional coactivator and phosphatase 1): (Segmentation:14-19 somites, RNA in situ); (Segmentation:10-13 somites, RNA in situ) PMID:17137573
- eya2: (Segmentation:10-13 somites, RNA in situ) PMID:25568117
- eya4: (Segmentation:10-13 somites, RNA in situ) PMID:18799547; (Segmentation:14-19 somites, RNA in situ) PMID:18799547
- ezrb: (Segmentation:14-19 somites, RNA in situ)
- f11r.1: (Segmentation:14-19 somites, RNA in situ); (Segmentation:10-13 somites, RNA in situ) PMID:22815827
- fat1a: (Segmentation:10-13 somites, RNA in situ) PMID:15749076
- fgf10a: (Segmentation:14-19 somites, RNA in situ) PMID:24358375; (Segmentation:14-19 somites, RNA in situ); 1 more
- fgf19: (Segmentation:20-25 somites, RNA in situ) PMID:16256099
- fgf24: (Segmentation:14-19 somites, RNA in situ); (Segmentation:1-4 somites, RNA in situ) PMID:21215261; 2 more
- fgfr1a: (Segmentation:5-9 somites, RNA in situ) PMID:19007769
- fgfr2: (Segmentation:5-9 somites, RNA in situ) PMID:19007769
- fgfr3: (Segmentation:5-9 somites, RNA in situ) PMID:19007769
- fgfrl1a: (Segmentation:14-19 somites, RNA in situ)
- fkbp10b: (Segmentation:14-19 somites, RNA in situ)
- flnba: (Segmentation:14-19 somites, RNA in situ)
- fmnl2a: (Gastrula:Bud, RNA in situ) PMID:23072729
- foxg1a: (Segmentation:14-19 somites, RNA in situ) PMID:18480279
- foxi1: (Gastrula:Bud, RNA in situ) PMID:12538519; (Gastrula:Bud, RNA in situ) PMID:12736211; 5 more
- foxj1b: (Segmentation:1-4 somites, RNA in situ) PMID:18956329; (Segmentation:1-4 somites, RNA in situ) PMID:19011630; 7 more
- fsta: (Segmentation:10-13 somites, RNA in situ) PMID:31312422
- ftr82: (Segmentation:14-19 somites, RNA in situ)
- fzd7a: (Segmentation:14-19 somites, RNA in situ)
- fzd7b: (Segmentation:14-19 somites, RNA in situ)
- gadd45aa: (Segmentation:14-19 somites, RNA in situ)
- gata3 (GATA binding protein 3): (Segmentation:14-19 somites, RNA in situ); (Segmentation:10-13 somites, RNA in situ) PMID:23078916
- gbx2: (Segmentation:1-4 somites, RNA in situ) PMID:28756106
- gclc: (Segmentation:14-19 somites, RNA in situ)
- gdf10a: (Segmentation:14-19 somites, RNA in situ)
- gfi1ab: (Segmentation:5-9 somites, RNA in situ) PMID:27432513; (Segmentation:20-25 somites, RNA in situ) PMID:32814237; 4 more
- gfi1b: (Segmentation:5-9 somites, RNA in situ) PMID:27432513
- ggcx: (Segmentation:14-19 somites, RNA in situ)
- gli1: (Segmentation:14-19 somites, RNA in situ)
- glula: (Segmentation:14-19 somites, RNA in situ)
- golgb1: (Segmentation:14-19 somites, RNA in situ)
- gpx1b: (Segmentation:14-19 somites, RNA in situ)
- grhl2a: (Segmentation:10-13 somites, RNA in situ) PMID:19757382
- grhl2b: (Segmentation:5-9 somites, RNA in situ) PMID:21610158; (Segmentation:5-9 somites, RNA in situ) PMID:22223680
- grk5l: (Segmentation:10-13 somites, RNA in situ) PMID:23972986
- hapln2: (Segmentation:14-19 somites, RNA in situ)
- has3: (Segmentation:10-13 somites, RNA in situ); (Segmentation:14-19 somites, RNA in situ); 2 more
- her12: (Segmentation:14-19 somites, RNA in situ) PMID:16544152
- hey1: (Segmentation:14-19 somites, RNA in situ)
- hk1: (Segmentation:14-19 somites, RNA in situ); (Segmentation:10-13 somites, RNA in situ); 2 more
- hmga2: (Segmentation:14-19 somites, RNA in situ)
- hmgn3 (high mobility group nucleosomal binding domain 3): (Segmentation:14-19 somites, RNA in situ)
- hmx1: (Segmentation:14-19 somites, RNA in situ) PMID:21539831; (Segmentation:10-13 somites, RNA in situ) PMID:21539831
- hmx3a: (Pharyngula:Prim-5, RNA in situ) PMID:17137573; (Segmentation:14-19 somites, RNA in situ); 8 more
- hpdb: (Segmentation:14-19 somites, RNA in situ)
- hspa5: (Segmentation:14-19 somites, RNA in situ)
- id3: (Segmentation:14-19 somites, RNA in situ)
- idh1: (Segmentation:14-19 somites, RNA in situ)
- ier2a: (Segmentation:1-4 somites, RNA in situ) PMID:19164561; (Segmentation:5-9 somites, RNA in situ) PMID:19164561
- ift122: (Segmentation:14-19 somites, RNA in situ); (Segmentation:1-4 somites, RNA in situ); 2 more
- ift88: (Segmentation:10-13 somites, RNA in situ) PMID:16216239
- igfbp3: (Segmentation:14-19 somites, RNA in situ)
- igsf9b: (Segmentation:14-19 somites, RNA in situ)
- il17rd: (Segmentation:14-19 somites, RNA in situ)
- ildr1a: (Segmentation:14-19 somites, RNA in situ)
- im:6894471: (Segmentation:14-19 somites, RNA in situ)
- im:7142863: (Segmentation:14-19 somites, RNA in situ)
- im:7145044: (Segmentation:14-19 somites, RNA in situ)
- im:7150401: (Segmentation:14-19 somites, RNA in situ)
- im:7160415: (Segmentation:14-19 somites, RNA in situ)
- irf6: (Segmentation:20-25 somites, RNA in situ) PMID:19013452; (Segmentation:5-9 somites, RNA in situ) PMID:19013452; 1 more
- irx4b: (Segmentation:5-9 somites, RNA in situ) PMID:16217788; (Segmentation:1-4 somites, RNA in situ) PMID:16217788
- itga5: (Segmentation:14-19 somites, RNA in situ)
- ivns1abpa: (Segmentation:14-19 somites, RNA in situ)
- jag2b: (Segmentation:14-19 somites, RNA in situ) PMID:17137573; (Segmentation:10-13 somites, RNA in situ) PMID:15830385
- jam2a: (Segmentation:10-13 somites, RNA in situ) PMID:22815827
- jupa: (Segmentation:14-19 somites, RNA in situ)
- kank1a: (Segmentation:10-13 somites, RNA in situ) PMID:27292017
- kank4 (KN motif and ankyrin repeat domains 4): (Segmentation:10-13 somites, RNA in situ) PMID:27292017
- katnal1: (Segmentation:5-9 somites, RNA in situ); (Segmentation:1-4 somites, RNA in situ); 1 more
- kdelr2a: (Segmentation:14-19 somites, RNA in situ)
- kitb: (Segmentation:10-13 somites, RNA in situ) PMID:16096802
- laptm4b: (Segmentation:14-19 somites, RNA in situ)
- lima1b (LIM domain and actin binding 1b): (Segmentation:5-9 somites, RNA in situ) PMID:26572123
- llgl2: (Segmentation:14-19 somites, RNA in situ); (Segmentation:5-9 somites, RNA in situ); 2 more
- lmbrd2a: (Segmentation:14-19 somites, RNA in situ)
- lmo4a: (Segmentation:14-19 somites, RNA in situ)
- lmx1bb: (Segmentation:10-13 somites, RNA in situ) PMID:15944182
- lrp2a: (Segmentation:14-19 somites, immunohistochemistry) PMID:11964399
- lrpap1: (Segmentation:14-19 somites, RNA in situ)
- lrrc23: (Segmentation:14-19 somites, RNA in situ); (Segmentation:10-13 somites, RNA in situ) PMID:29475374
- lsr: (Segmentation:14-19 somites, RNA in situ)
- lurap1l: (Segmentation:14-19 somites, RNA in situ)
- lypd6: (Segmentation:20-25 somites, RNA in situ) PMID:23987510
- manf: (Segmentation:14-19 somites, RNA in situ)
- mapk15 (mitogen-activated protein kinase 15): (Segmentation:14-19 somites, RNA in situ)
- marc1: (Segmentation:14-19 somites, RNA in situ)
- marveld2b: (Segmentation:14-19 somites, RNA in situ)
- matn4: (Segmentation:14-19 somites, RNA in situ)
- mcf2lb: (Segmentation:14-19 somites, RNA in situ)
- meig1: (Segmentation:14-19 somites, RNA in situ)
- metrnla: (Segmentation:14-19 somites, RNA in situ)
- mical2b (microtubule associated monooxygenase, calponin and LIM domain containing 2b): (Segmentation:14-19 somites, RNA in situ)
- mmp2: (Segmentation:20-25 somites, RNA in situ) PMID:11909536
- morn3: (Segmentation:14-19 somites, RNA in situ)
- mpzl2b: (Segmentation:14-19 somites, RNA in situ)
- mrps33: (Segmentation:14-19 somites, RNA in situ)
- msx1a: (Segmentation:14-19 somites, RNA in situ)
- msx3 (muscle segment homeobox 3): (Segmentation:5-9 somites, RNA in situ) PMID:16631154
- mybpc2b: (Segmentation:14-19 somites, RNA in situ)
- myo5b: (Segmentation:14-19 somites, RNA in situ)
- myod1: (Segmentation:10-13 somites, RNA in situ) PMID:16316642; (Segmentation:5-9 somites, RNA in situ) PMID:16316642
- nav3 (neuron navigator 3): (Segmentation:14-19 somites, RNA in situ)
- ncam1b: (Segmentation:14-19 somites, RNA in situ); (Segmentation:10-13 somites, RNA in situ) PMID:11461158
- ndrg1a: (Segmentation:14-19 somites, RNA in situ)
- negr1: (Segmentation:5-9 somites, RNA in situ) PMID:38540422
- neo1a: (Segmentation:14-19 somites, RNA in situ)
- nes: (Segmentation:10-13 somites, RNA in situ) PMID:30050902
- neurog1: (Segmentation:1-4 somites, RNA in situ) PMID:32814237; (Segmentation:10-13 somites, RNA in situ) PMID:25299450
- nfe2: (Segmentation:14-19 somites, RNA in situ)
- ngfb: (Segmentation:14-19 somites, RNA in situ)
- nherf1a: (Segmentation:14-19 somites, RNA in situ)
- ninl: (Segmentation:14-19 somites, RNA in situ) PMID:26485645
- notch2: (Segmentation:14-19 somites, RNA in situ)
- npm1a: (Segmentation:14-19 somites, RNA in situ)
- nptna: (Segmentation:14-19 somites, RNA in situ)
- ntf3: (Segmentation:5-9 somites, RNA in situ) PMID:29322524
- oc90: (Segmentation:10-13 somites, RNA in situ) PMID:18000829
- odad1: (Segmentation:14-19 somites, RNA in situ)
- odad3: (Segmentation:10-13 somites, RNA in situ) PMID:24067530; (Segmentation:10-13 somites, RNA in situ) PMID:25192045
- odad4 (outer dynein arm docking complex subunit 4): (Segmentation:14-19 somites, RNA in situ)
- otog: (Segmentation:10-13 somites, RNA in situ) PMID:28751305
- otomp (otolith matrix protein): (Segmentation:14-19 somites, RNA in situ); (Segmentation:14-19 somites, RNA in situ) PMID:15905077
- otop1: (Segmentation:14-19 somites, RNA in situ)
- ovol1a: (Segmentation:10-13 somites, RNA in situ) PMID:20463035
- pak1: (Segmentation:14-19 somites, RNA in situ)
- papss2b: (Segmentation:14-19 somites, RNA in situ)
- pard3ba: (Segmentation:14-19 somites, RNA in situ)
- pard6b (par-6 partitioning defective 6 homolog beta (C. elegans)): (Segmentation:20-25 somites, RNA in situ) PMID:18817769; (Segmentation:26+ somites, RNA in situ) PMID:18817769; 1 more
- pax2a: (Segmentation:10-13 somites, immunohistochemistry) PMID:16631154; (Segmentation:10-13 somites, immunohistochemistry) PMID:1361000; 77 more
- pax2b: (Segmentation:10-13 somites, RNA in situ) PMID:9671580
- pax5: (Segmentation:14-19 somites, RNA in situ) PMID:17013878
- pax8: (Gastrula:Bud, RNA in situ) PMID:15604103; (Gastrula:Bud, RNA in situ) PMID:19418450; 25 more
- pbdc1: (Segmentation:14-19 somites, RNA in situ)
- pcdh10a: (Segmentation:14-19 somites, RNA in situ)
- pcdh7b: (Segmentation:14-19 somites, RNA in situ); (Segmentation:1-4 somites, RNA in situ); 2 more
- pdcd6ip: (Segmentation:14-19 somites, RNA in situ)
- pdia3: (Segmentation:14-19 somites, RNA in situ)
- pdia6: (Segmentation:14-19 somites, RNA in situ)
- pgp: (Segmentation:14-19 somites, RNA in situ)
- phyhiplb: (Segmentation:14-19 somites, RNA in situ)
- pih1d2: (Segmentation:5-9 somites, RNA in situ) PMID:29741156
- pik3ip1: (Segmentation:14-19 somites, RNA in situ)
- plekhh1: (Segmentation:20-25 somites, RNA in situ) PMID:17065323; (Segmentation:26+ somites, RNA in situ) PMID:17065323; 2 more
- pls1: (Segmentation:14-19 somites, RNA in situ)
- pmp22b: (Segmentation:14-19 somites, RNA in situ)
- ppan: (Segmentation:14-19 somites, RNA in situ)
- ppdpfa: (Segmentation:14-19 somites, RNA in situ)
- prdm1a: (Segmentation:10-13 somites, RNA in situ) PMID:15623803; (Segmentation:5-9 somites, RNA in situ) PMID:19777590
- prdx2: (Segmentation:14-19 somites, RNA in situ)
- prkcba: (Segmentation:14-19 somites, RNA in situ)
- prkcda (protein kinase C, delta a): (Segmentation:14-19 somites, RNA in situ)
- prox1a: (Segmentation:1-4 somites, RNA in situ) PMID:18331627; (Segmentation:10-13 somites, immunohistochemistry) PMID:9767161
- prr15la: (Segmentation:14-19 somites, RNA in situ)
- ptbp1b: (Segmentation:14-19 somites, RNA in situ)
- pxylp1: (Segmentation:14-19 somites, RNA in situ)
- rab3ip (RAB3A interacting protein (rabin3)): (Segmentation:14-19 somites, RNA in situ)
- rab8b: (Segmentation:20-25 somites, RNA in situ) PMID:24035388; (Segmentation:14-19 somites, RNA in situ) PMID:24035388
- rassf7b: (Segmentation:14-19 somites, RNA in situ)
- rbm24a: (Pharyngula:Prim-5, RNA in situ) PMID:39323318; (Segmentation:10-13 somites, RNA in situ) PMID:39323318; 5 more
- rcan3: (Segmentation:14-19 somites, RNA in situ)
- rhbdl2: (Segmentation:14-19 somites, RNA in situ)
- rhoub: (Segmentation:14-19 somites, RNA in situ)
- rhpn2: (Segmentation:14-19 somites, RNA in situ)
- ribc2: (Segmentation:14-19 somites, RNA in situ)
- ripk4: (Segmentation:14-19 somites, RNA in situ)
- rnd1a: (Segmentation:14-19 somites, RNA in situ)
- rnf128a: (Segmentation:14-19 somites, RNA in situ)
- robo4: (Segmentation:5-9 somites, RNA in situ); (Segmentation:10-13 somites, RNA in situ); 1 more
- rp2: (Segmentation:10-13 somites, RNA in situ) PMID:26134862
- rrbp1b (ribosome binding protein 1b): (Segmentation:14-19 somites, RNA in situ)
- rrm1: (Segmentation:14-19 somites, RNA in situ)
- rsph4a: (Segmentation:14-19 somites, RNA in situ) PMID:27687975
- rsph9: (Segmentation:10-13 somites, RNA in situ) PMID:27687975
- rspo3: (Segmentation:10-13 somites, RNA in situ) PMID:24918770
- sall4: (Segmentation:14-19 somites, RNA in situ)
- sb:cb338: (Segmentation:14-19 somites, RNA in situ)
- sb:cb571: (Segmentation:14-19 somites, RNA in situ)
- sb:cb915: (Segmentation:14-19 somites, RNA in situ)
- scg5: (Segmentation:14-19 somites, RNA in situ)
- sdc2: (Segmentation:14-19 somites, RNA in situ)
- sdf2l1: (Segmentation:14-19 somites, RNA in situ)
- selenof: (Segmentation:14-19 somites, RNA in situ)
- selenom: (Segmentation:14-19 somites, RNA in situ)
- serinc5 (serine incorporator 5): (Segmentation:14-19 somites, RNA in situ)
- sfrp2: (Segmentation:14-19 somites, RNA in situ); (Segmentation:10-13 somites, RNA in situ) PMID:16504595; 1 more
- sgsm3: (Segmentation:14-19 somites, RNA in situ)
- shisa2a: (Segmentation:14-19 somites, RNA in situ)
- shox2 (shox homeobox 2): (Segmentation:14-19 somites, RNA in situ) PMID:36594417; (Segmentation:14-19 somites, RNA in situ)
- si:ch211-152c2.3: (Segmentation:14-19 somites, RNA in situ)
- si:dkey-172h23.2: (Segmentation:14-19 somites, RNA in situ)
- si:dkey-239d21.1: (Segmentation:14-19 somites, RNA in situ)
- si:dkey-40c11.2: (Segmentation:14-19 somites, RNA in situ)
- si:dkey-56m19.5: (Segmentation:14-19 somites, RNA in situ)
- six1b: (Segmentation:14-19 somites, RNA in situ) PMID:17035528
- six2a: (Segmentation:5-9 somites, RNA in situ) PMID:18305125; (Segmentation:10-13 somites, RNA in situ) PMID:18305125; 1 more
- slc16a1b: (Segmentation:14-19 somites, RNA in situ)
- slc16a3b: (Segmentation:14-19 somites, RNA in situ)
- slc26a10: (Segmentation:14-19 somites, RNA in situ)
- slc2a10: (Segmentation:14-19 somites, RNA in situ) PMID:21553381
- slc34a2b: (Segmentation:5-9 somites, RNA in situ); (Segmentation:10-13 somites, RNA in situ); 2 more
- slc39a14: (Segmentation:14-19 somites, RNA in situ)
- smad1: (Segmentation:14-19 somites, RNA in situ)
- snai1b: (Segmentation:5-9 somites, RNA in situ) PMID:24747731
- sox10: (Segmentation:20-25 somites, RNA in situ) PMID:30375332; (Segmentation:10-13 somites, RNA in situ) PMID:22589745; 6 more
- sox11a: (Segmentation:14-19 somites, RNA in situ)
- sox2 (SRY-box transcription factor 2): (Segmentation:14-19 somites, RNA in situ); (Segmentation:10-13 somites, RNA in situ) PMID:16408288; 3 more
- sox3: (Segmentation:14-19 somites, RNA in situ); (Segmentation:1-4 somites, RNA in situ) PMID:17222818; 1 more
- sox4a: (Segmentation:14-19 somites, RNA in situ)
- sox9a: (Segmentation:10-13 somites, RNA in situ) PMID:15689370; (Segmentation:10-13 somites, RNA in situ) PMID:15459102; 7 more
- sox9b: (Segmentation:14-19 somites, RNA in situ); (Segmentation:5-9 somites, RNA in situ) PMID:19439494; 7 more
- sp5a (Sp5 transcription factor a): (Segmentation:5-9 somites, RNA in situ) PMID:36244503
- sp5l: (Segmentation:5-9 somites, RNA in situ) PMID:36244503
- sp7: (Segmentation:1-4 somites, RNA in situ); (Segmentation:10-13 somites, RNA in situ); 4 more
- sp8a: (Segmentation:10-13 somites, RNA in situ); (Segmentation:5-9 somites, RNA in situ); 1 more
- spag6: (Segmentation:14-19 somites, RNA in situ)
- sparc: (Segmentation:10-13 somites, RNA in situ) PMID:18430553; (Segmentation:10-13 somites, RNA in situ) PMID:18784957; 1 more
- spata4: (Segmentation:14-19 somites, RNA in situ)
- spint1a: (Segmentation:14-19 somites, RNA in situ)
- spry4: (Segmentation:14-19 somites, RNA in situ)
- ssr3: (Segmentation:14-19 somites, RNA in situ)
- stc2a: (Segmentation:14-19 somites, RNA in situ)
- stm: (Segmentation:14-19 somites, RNA in situ)
- stt3a (STT3 oligosaccharyltransferase complex catalytic subunit A): (Segmentation:14-19 somites, RNA in situ)
- tbx1: (Segmentation:10-13 somites, RNA in situ) PMID:31312422; (Segmentation:10-13 somites, RNA in situ) PMID:23571216
- tbx2a: (Segmentation:10-13 somites, RNA in situ) PMID:24130849; (Segmentation:20-25 somites, RNA in situ) PMID:24130849; 1 more
- tbx2b: (Segmentation:1-4 somites, RNA in situ); (Segmentation:1-4 somites, RNA in situ) PMID:10664151; 4 more
- tcf7l1a: (Segmentation:14-19 somites, RNA in situ)
- tekt1: (Segmentation:14-19 somites, RNA in situ)
- tekt2: (Segmentation:14-19 somites, RNA in situ)
- tent5ba: (Segmentation:14-19 somites, RNA in situ)
- tfap2a: (Segmentation:10-13 somites, RNA in situ) PMID:25781991
- tgfb1a: (Segmentation:10-13 somites, RNA in situ) PMID:25603803
- tgfb2: (Segmentation:10-13 somites, RNA in situ) PMID:27499523
- tgfb3: (Segmentation:14-19 somites, RNA in situ)
- thbs3a: (Segmentation:14-19 somites, RNA in situ)
- tiparp: (Segmentation:14-19 somites, RNA in situ)
- tjp2a: (Segmentation:14-19 somites, RNA in situ) PMID:17632043
- tjp3: (Segmentation:10-13 somites, RNA in situ) PMID:17632043; (Segmentation:14-19 somites, RNA in situ) PMID:17632043; 1 more
- tmed9: (Segmentation:14-19 somites, RNA in situ)
- tmem86a: (Segmentation:14-19 somites, RNA in situ)
- tmtc2a: (Segmentation:14-19 somites, RNA in situ)
- tnfrsfa: (Segmentation:14-19 somites, RNA in situ) PMID:16888647
- tpbg: (Segmentation:14-19 somites, RNA in situ)
- tram1: (Segmentation:14-19 somites, RNA in situ)
- trip11 (thyroid hormone receptor interactor 11): (Segmentation:14-19 somites, RNA in situ)
- trmu: (Segmentation:26+ somites, RNA in situ) PMID:30137487
- trpm7: (Segmentation:14-19 somites, RNA in situ)
- tubb4ba: (Segmentation:14-19 somites, RNA in situ)
- twf2b: (Segmentation:14-19 somites, RNA in situ)
- uap1: (Segmentation:14-19 somites, RNA in situ)
- ugdh (UDP-glucose 6-dehydrogenase): (Segmentation:14-19 somites, RNA in situ)
- ugt1b1: (Segmentation:14-19 somites, RNA in situ)
- vamp8: (Segmentation:14-19 somites, RNA in situ)
- vtg3: (Segmentation:14-19 somites, RNA in situ)
- yap1: (Segmentation:14-19 somites, RNA in situ); (Segmentation:14-19 somites, RNA in situ) PMID:24598795
- ypel1: (Segmentation:14-19 somites, RNA in situ)
- zfp36l1a: (Segmentation:14-19 somites, RNA in situ)
- zgc:101731: (Segmentation:14-19 somites, RNA in situ)
- zgc:172136: (Segmentation:5-9 somites, RNA in situ); (Segmentation:10-13 somites, RNA in situ); 1 more
- zgc:63569: (Segmentation:14-19 somites, RNA in situ)
- zgc:77614: (Segmentation:14-19 somites, RNA in situ)
- zgc:92313: (Segmentation:14-19 somites, RNA in situ)
- zhx3a: (Segmentation:14-19 somites, RNA in situ)
- zmynd10: (Segmentation:14-19 somites, RNA in situ)

Structure: otic placode
Primordium of the ear epithelium before it hollows into the otic vesicle, present beside the hindbrain rudiment in the mid-segmentation period. (Also see Anatomical Atlas entry for ear by T. Whitfield.)
Identifier: ZFA:0000138
Parent terms: is a dorsolateral placode; part of vestibuloauditory system
